Papilloma
Homo sapiens, Harmonizome dataset CTD Gene-Disease Associations

A cell type benign neoplam that is composed_of epithelial tissue on papillae of vascularized connective tissue. (Human Disease Ontology, DOID_2615)

Link: http://ctdbase.org/detail.go?type=disease&acc=MESH:D010212
Set type: disease
Association: gene-disease associations by manual literature curation
Measurement: association by literature curation

Genes (798):
TGFB1, ODC1, HRAS, CDKN1A, EGFR, SOD2, CCND1, NQO1, ERBB2, SPRR1A, PTGS2, CAT, CYP1A1, CYP1A2, TP53, PCNA, PARP1, IFNG, JUN, POR, TIMP1, CASP3, GJA1, MAPK14, RELA,
VEGFA, CCNB1, MMP9, HPRT1, MYC, GSTP1, NFKBIA, SLC2A1, BCL2, CD44, FOSL1, HSPA5, PPARG, CCL2, GPX1, GSTM1, GSTA1, MAPK8, SPP1, IL1A, NFE2L2, IL2, IL6, KRAS, EPHX1,
NFKB1, TNF, CSF2, CASP8, IL1B, SOD1, IL10, GSTA4, HSPA1A, IER3, HSPB1, GSK3B, GSR, CYP2E1, CTNNB1, AKT1, CYP1B1, BID, TGFB2, GSTM2, CDKN1C, CCL3, CCNA2, GADD45A, MMP13,
IGF1, DDIT3, SP1, HMOX1, HMGCS1, BAD, UGT1A6, NOS2, ICAM1, CDK1, CCL5, SERPINE1, SERPINB2, HIF1A, CASP9, CDH1, CXCL1, MAPK9, PRKCA, CHEK2, GSTT1, ME1, GSS, CDKN1B, HSPE1,
BCL2L1, CCN2, IL12B, CXCR4, CNN1, VCAM1, APOE, EMP1, IL4, MMP2, VIM, TFRC, CD59, AHR, MMP3, GATA3, HSPA9, CXCL12, FOS, CP, FAS, MSH2, CXCL2, ALB, ANXA5,
VLDLR, IGFBP3, HSPD1, MPO, ACSL1, MAPK1, TNFRSF1A, MGST1, PPARA, HMGCR, CDK2, MKI67, LGALS1, AREG, CD36, GPX4, PGK1, SLC16A1, CD74, MGMT, CHEK1, OAT, ABCC1, ID2, APP,
CEBPB, GCLC, IGF1R, FABP4, SPARC, MIF, EGR1, CXCL8, DUSP1, MDM2, LGALS3, ALDH2, TXN, CDK4, TGFBR2, BAX, IL1R2, IL13, PLAU, STMN1, CXCL10, GSTO1, APAF1, MARCKS, GPX2,
ANXA2, POLB, CXCL9, PIM1, ID1, ANGPTL4, SRC, TGFB3, GHR, GSTA3, ANXA1, IFNGR1, ATF3, PIGR, SORD, BAK1, JUNB, ALPL, H2AX, GDF15, KRT15, FDPS, STAT1, EEF2, GOT1,
CLU, PLAUR, IGFBP1, LCN2, AURKB, GSTM3, ETS1, ATF4, LGALS8, ACOT1, MPG, TIMP2, DGAT2, EREG, AR, RPS6, RAD50, CCL20, LHB, ATP1B3, CALR, CD9, CAPN2, CCNE1, ARG1,
AGT, GJB2, OGG1, TNFAIP3, IL11, GLUL, PTGS1, EGLN1, IL33R, MT1A, EGF, LDHB, MAPK3, GSTA2, CLDN1, EPHX2, PHEX, CCL4, CYBA, KRT18, BIRC3, MCM3, RAD21, CX3CL1, PDCD4,
RPLP1, SEL1L, CCNG1, PRDX1, RB1, FN1, IL7, CDKN2B, TNFAIP6, CD63, CCND3, FGFBP1, HSPA8, DFFA, UGT1A1, ERCC2, POLR1B, MLH1, NFE2L3, ANGPT1, SLC2A4, PLK2, BRCA1, HAS2, EPAS1,
GSTA5, TOP2A, DEFB1, G6PD, HSP90B1, SOCS3, BECN1, HMGB2, AXL, SELENOP, RPL13A, STAT3, CRYAB, PCK1, FGF2, IKBKB, FASLG, F3, LTB, NOX4, PTGR1, XBP1, PHLDA2, BTG2, NUP58,
CCL11, DAB2, ALDH1A1, IDI1, LAMC2, NRG1, CD14, SCARB1, TAGLN, CASP4, C1QB, DDIT4, PDIA3, BIRC5, CASP7, SOD3, TPM1, LPL, NES, PCOLCE, LBP, SLC2A2, HSP90AA1, KITLG, KLF2,
XRCC6, IGFBP5, PRNP, G6PC1, PLAAT3, ACTA2, MYL11, GFAP, CTSS, PIK3R1, HSPB8, GPAM, CLDN7, WNT1, CEBPA, SMAD7, ATP2A2, BNIP3, KRT14, COL1A1, BNIP3L, RGS2, PLA2G4A, MT2A, CDC25C,
FYN, XRCC1, NFKBIB, TXNRD1, S100A8, PRKCB, DDB2, ACTN1, NID1, SMAD3, PTHLH, CDC20, BLCAP, THBS1, RARA, APEX1, ID3, CYCS, BSG, KPNB1, TGFA, APOB, CALM1, CNN3, EIF4A2,
CAST, FTH1, GJB1, KEAP1, HDAC2, VHL, PLS3, RAMP1, PMP22, CFLAR, CDKN2A, NPM1, IHH, CCN1, IRS1, CPT1B, IGF2, ALDH3A1, SORT1, ANGPT2, ATP5F1B, PLD1, ACOX1, GAPDH, PON1,
SULT1A1, AFP, NQO2, CXCL11, FGG, SLC11A2, HSPA1B, PLK1, MAOA, XDH, EDN1, SRM, SPAG5, NOLC1, DCLK1, LMCD1, NEO1, EHHADH, SFRP2, TCP1, SGK1, MCL1, HDAC1, KRT5, BAG1,
REV1, RPS11, AKR7A3, KLF4, CYP3A4, ABCD3, FMO5, PLIN2, G0S2, E2F1, IL12A, NR1I2, ATF2, TRIB3, TGM1, CD69, ADIPOQ, PDGFRA, IL23A, CA3, CITED2, PRDX6, ACTB, ATM, GPT,
CAV1, PIK3R5, KIF1B, GGT1, DAD1, TF, HSP90AB1, ZFP36, CDH2, TNFSF10, TXN2, ECE1, IL24, HNRNPA2B1, HMOX2, PHLDA1, NNAT, SF3B1, CD81, XRCC5, CYB5A, INHBA, PRLR, FGFR1, MMP14,
ATF5, MMP10, PGAM1, ALDOB, SC5D, NFIB, SQSTM1, TFF2, AQP1, SCD, SHC1, UBD, BIK, COL1A2, AKR1C1, RPS15A, MAPK7, BMP2, ALAD, ALCAM, WNT5A, NAT2, CASP1, NEXN, SQLE,
PRG2, SLC3A2, ABCC2, CCL7, HIVEP2, XAF1, S100A9, PDGFA, NR1I3, PROM1, FKBP1B, GLS, ITGA6, DHRS3, AKR1B10, PRKD1, CASP2, PDGFRB, CFD, COL18A1, CA2, SLC12A2, HSD11B1, GLRX, FAU,
MTOR, UBR1, TKT, LITAF, PRKDC, IFIT1, TNFSF11, RIF1, CDH17, CD48, CXCR3, DDX5, PPP1CB, ELK1, PRKCE, RAD51, UGCG, GAL, MAPK6, LTBP1, MAP2, S100A10, NME1, BCL6, BDNF,
PRKCH, HDAC3, PPBP, RAN, CRP, ADM, UCP1, IFNB1, MAP2K1, CYBB, GDF10, RPL7, CD4, EIF3A, PSMC6, EIF4G2, CDC5L, HSD17B2, TERT, HBA1, PLD2, HNRNPK, GSTM5, TPM3, HAMP,
TMPO, MMP1, FABP1, DUSP5, PLPP3, NR4A3, HSPA2, SLC7A11, ARFGAP2, DLG1, RPS25, PTMS, AQP7, CCN3, PTK2B, EZR, OPN4, PTEN, CCNC, IFITM3, PLA1A, DNMT1, SRXN1, KRT8, TGFBR1,
SESN2, MYLK, KRT20, SYT5, TLR4, IVD, EEF1A1, JAG1, KLF10, GUSB, CSF1, FSTL1, EMP3, LEP, HNRNPM, HCFC1R1, MAP2K6, INSIG1, GPX3, EDNRB, IL2RB, DNAJB4, FST, PSMD12, BGN,
CDH13, DIO3, EIF4EBP1, SREBF1, RPL26, FABP5, DNAJA1, NDRG1, EPOR, SELE, TPT1, ERCC5, TPI1, KIF20A, RRM2B, PPARGC1A, ACOX2, MB, ANXA6, LAMA5, MX2, COQ7, CXCL5, TSPO, TNC,
ITGB6, STAR, HSF1, CSRP2, CCND2, ENO1, DIABLO, UBE2A, CD3E, SPR, PAK6, P2RY2, POLD1, H1-0, S100A4, S100A6, HGF, CTSB, SMAD2, RBM3, P4HA1, TNFRSF21, TH, NUP54, CCR2,
ELOVL6, GSN, CREM, AMHR2, NR3C1, TSC22D3, ESR1, TNFRSF1B, TRADD, CREB3L3, DYNLL2, MGP, MT1E, ERCC4, ANLN, UGT1A8, IFRD1, B2M, NAMPT, CRABP2, NRAS, PC, FABP6, RPS27A, ARSB,
CTSD, CYP2A6, CAMK2B, GRIN2A, A2M, RPL9, MPRIP, HIF3A, AHRR, OGDH, LIMK1, CBR1, MAP2K4, CFH, INHBB, CYP2B6, HTRA1, TNFRSF12A, TSC22D1, DNAJB1, RHOB, PTTG1, PRKCD, PRTN3, PDCD2,
HSD3B1, PIK3R2, F2R, SLC25A20, MFGE8, S100G, PPP2CA, CD86, NOL3, CCNE2, FLT1, GCLM, CXCL14, BCL3, S1PR1, CASP12, TFPI, CD3G, DDB1, EML4, MPDZ, DARS1, CSDE1, CTSL, CTH,
MUC1, F2RL1, ACACB, RPL6, ACOT2, CEBPG, IL1R1, NR4A1, PF4, PHLDA3, PRDX2, IRF1, PDK4, RAF1, UPF3B, PMS2, CEACAM1, CYB5R3, SERPINA3, KRT10, LOX, TPSAB1, RXRA, EGLN3, FHL2,
MAPK8IP1, MFN1, CHRNB1, RAP1GAP, SH3BP5, VNN1, ACSL4, PPARD, ETS2, CISH, JUND, CDK6, GSTM4, DNAJC3, NEK2, FEN1, DUSP4, NDRG2, MYOG, HBEGF, NUP88, TIMM17A, TRPM4
